Organism: Homo sapiens
Source: DSigDB
Evidence: approved drug, PubChem bioassay activity

Targets (4):
- ABCB1 (ATP binding cassette subfamily B member 1)
- ABCC8 (ATP binding cassette subfamily C member 8)
- KCNJ11 (potassium inwardly rectifying channel subfamily J member 11)
- NFE2L2 (NFE2 like bZIP transcription factor 2): Ratio Potency (uM) 50.4574 uM

Compound: glipizide
